PD247002
Homo sapiens, Probes & Drugs

Targets (4):
- ALOX5 (arachidonate 5-lipoxygenase): cellular pActivity 4.07
- MAOB (monoamine oxidase B): biochemical pActivity 6.02
- PTGS1 (prostaglandin-endoperoxide synthase 1): cellular pActivity 4.07
- PTGS2 (prostaglandin-endoperoxide synthase 2): cellular pActivity 4.07
